Gene set: PMC2688657__F3
Species: Homo sapiens
Database: Harmonizome dataset PFOCR Pathway Figure Associations 2024
Description: Apoptosis pathway (Pathway Figure Optical Character Recognition, )
Study: PMC2688657
Link: https://pfocr.wikipathways.org/figures/PMC2688657__F3.html
Set type: pathway
Association: protein-pathway associations extracted from figures in published literature
Measurement: association by literature curation

Genes (15):
- ATM (ATM serine/threonine kinase)
- FADD (Fas associated via death domain)
- PTEN (phosphatase and tensin homolog)
- BAD (BCL2 associated agonist of cell death)
- FAS (Fas cell surface death receptor)
- CASP7 (caspase 7)
- KRT18 (keratin 18)
- CASP3 (caspase 3)
- CASP8 (caspase 8)
- BID (BH3 interacting domain death agonist)
- CASP9 (caspase 9)
- CASP6 (caspase 6)
- TRADD (TNFRSF1A associated via death domain)
- BAX (BCL2 associated X, apoptosis regulator)
- BCL2 (BCL2 apoptosis regulator)
